Organism: Homo sapiens
Source: Enrichr library Rummagene signatures
Set type: gene sets mined from supplementary tables of open-access papers
Resource: https://rummagene.com/

Labelled down (30):
- NFYB (nuclear transcription factor Y subunit beta)
- EGR1 (early growth response 1)
- CEBPB (CCAAT enhancer binding protein beta)
- GTF2F1 (general transcription factor IIF subunit 1)
- RFX5 (regulatory factor X5)
- TCF12 (transcription factor 12)
- TAF7 (TATA-box binding protein associated factor 7)
- MED1 (mediator complex subunit 1)
- FIP1L1 (factor interacting with PAPOLA and CPSF1)
- E2F1 (E2F transcription factor 1)
- FOS (Fos proto-oncogene, AP-1 transcription factor subunit)
- TAF1 (TATA-box binding protein associated factor 1)
- MED12 (mediator complex subunit 12)
- IRF1 (interferon regulatory factor 1)
- REST (RE1 silencing transcription factor)
- TFAP2C (transcription factor AP-2 gamma)
- RXRA (retinoid X receptor alpha)
- JUN (Jun proto-oncogene, AP-1 transcription factor subunit)
- GABPA (GA binding protein transcription factor subunit alpha)
- TFAP2A (transcription factor AP-2 alpha)
- YY1 (YY1 transcription factor)
- CDKN1A (cyclin dependent kinase inhibitor 1A)
- ELF1 (E74 like ETS transcription factor 1)
- JUND (JunD proto-oncogene, AP-1 transcription factor subunit)
- JUNB (JunB proto-oncogene, AP-1 transcription factor subunit)
- TBP (TATA-box binding protein)
- TAF12 (TATA-box binding protein associated factor 12)
- TAF1L (TATA-box binding protein associated factor 1 like)
- FOXA1 (forkhead box A1)
- RELA (RELA proto-oncogene, NF-kB subunit)

Gene list: PMC9114392-41467 2022 Article 30525.nxml--Knock-down Of Factor
Study: PMC9114392
